Organism: Homo sapiens
Source: Harmonizome dataset NURSA Protein Complexes
Set type: protein complex
Association: protein-protein complex associations by identification of protein in complex recovered using IP-MS
Measurement: protein complex by immuno-precipitation followed by mass spectrometry

Genes (300):
ACTB, ACTC1, ACTG1, ACTL6A, AIMP1, AKAP13, ALDOA, ALX1, ALYREF, ANXA9, AP2B1, AP3S1, ARFGAP2, ATE1, AZGP1, BAG3, BAG6, BAX, C4B, CAD, CCAR2, CCR9, CCT2, CCT4, CDC5L,
CEP44, CGN, CHD4, CHTOP, CKAP5, CLASP1, CLASP2, CLTC, CLTCL1, CNOT1, COG4, COIL, COPG1, COPS3, COPS8, CPSF1, CPSF6, CRBN, CSE1L, CSNK1A1, DARS1, DCD, DCHS1, DDB1, DDX17,
DDX18, DDX21, DDX27, DDX39A, DDX3X, DDX3Y, DDX5, DDX50, DDX51, DDX52, DDX60, DHX15, DHX9, DIDO1, DKC1, DNAJA1, DNM2, DNTTIP1, DSG1, DSP, DYNC1H1, DYNC1I2, EEA1, EEF1A1, EEF1A2,
EEF1D, EEF1G, EFTUD2, EIF4A2, EIF4A3, EIF4G1, EPRS1, EXOSC10, EXOSC9, FASN, FBL, FBLL1, FHL2, FIP1L1, FLII, FLNA, FLNB, FTSJ3, GAPDH, GATAD2A, GOLGA3, GOLGA4, GTF2I, GTPBP4, H1-10,
H2AC8, H2BC10, HCFC1, HDAC1, HEATR6, HNRNPA1, HNRNPA3, HNRNPF, HNRNPH2, HNRNPK, HNRNPM, HNRNPR, HNRNPU, HSP90AA1, HSP90AB1, HSP90B1, HSPA1B, HSPA1L, HSPA4, HSPA5, HSPA6, HSPA8, HSPB1, HSPD1, HSPH1,
IARS1, INF2, INO80, INTS1, IQGAP1, ITGB1, KARS1, KIF11, KIF23, KIF2C, KLF5, KLHDC10, LARS1, LMNA, LOC100133182, MAD1L1, MAGED2, MAML1, MAP7, MARS1, MASTL, MATR3, MDC1, MKI67, MSH6,
MTA2, MX1, MYH14, MYH9, NAT10, NCOA3, NCOR1, NDRG1, NHP2, NIF3L1, NOLC1, NOM1, NOP2, NOP56, NOP58, NPM1, NUDT21, NUMA1, OCRL, PAF1, PARP1, PBRM1, PCBP1, PCBP2, PCMT1,
PCMTD1, PCMTD2, PDXDC1, PFKP, PLIN3, POLDIP3, POLR1A, POLR1B, POLR1G, PPP1R10, PRDX1, PRKDC, PRPF6, PRPF8, PSMC5, PSMC6, PSMD6, PTBP1, PUF60, PWP2, QARS, RAB1A, RAB1B, RAB2A, RAB5A,
RAB5C, RAB7A, RACGAP1, RAF1, RALGAPA1, RARS1, RAVER1, RBM14, RBM15, RBM25, RBM39, RBMXL1, RFC1, RFC2, RFC4, RFC5, RIF1, RPL13, RPL14, RPL19, RPL21, RPL7, RPL7A, RPLP0, RPRD2,
RPS2, RPS27A, RPS3, RPS8, RRM2, RRP1B, RUVBL1, RUVBL2, SART1, SCYL3, SEC14L1, SEC16A, SEPTIN2, SEPTIN9, SF3A1, SF3B1, SF3B2, SF3B3, SFPQ, SIGLEC15, SMARCA4, SMARCC2, SNRNP200, SP1, SPAG5,
SPTAN1, SPTBN1, SQSTM1, STAT1, SUPT16H, SYNCRIP, TAF6, TARDBP, TBL1XR1, TBL3, TCOF1, THOC1, THOC5, TMPO, TOP1, TOP2A, TOP2B, TP53BP1, TPD52L1, TPM2, TPR, TRIM21, TRIM28, TRIM33, TRIP12,
TRIP13, TRPS1, TRRAP, TUBA1B, TUBA3E, TUBB, TUBB3, TUBB4B, TUBB6, U2AF1, UBR5, UBTF, UNC45A, VARS1, VIM, VIRMA, WDCP, WDR36, WTAP, XRCC6, YBX1, ZMYND8, ZNF592, ZNF687, ZYX

Set: BL1242 (MAML2)
